# endocytic transport variant WBPhenotype:0001421

Organism: Caenorhabditis elegans
Source: WormEnrichr library Phenotypes WormBase 2018
Set type: genes associated with a phenotype

Genes (19):
- sel-2 (Putative neurobeachin homolog)
- daf-4 (Cell surface receptor daf-4;Serine/threonine-protein kinase receptor;receptor protein serine/threonine kinase)
- rab-11.1 (Ras-related protein rab-11.1)
- unc-108 (Ras-related protein Rab-2)
- mvb-12 (Multivesicular body subunit 12A)
- sand-1 (Vacuolar fusion protein MON1 homolog)
- chc-1 (putative clathrin heavy chain 1)
- rab-7 (Ras-related protein Rab-7a)
- hgrs-1 (Hepatocyte growth factor-regulated tyrosine kinase substrate)
- chat-1 (CDC50 family protein chat-1)
- num-1 (Numb-related protein 1;PID domain-containing protein)
- unc-116 (Kinesin heavy chain)
- cav-2 (Caveolin-2)
- tsg-101 (Tumor susceptibility gene 101 protein)
- vps-4 (vesicle-fusing ATPase)
- rab-5 (small monomeric GTPase)
- rme-2 (EGF-like domain-containing protein)
- dyn-1 (Dynamin)
- rme-1 (Dynamin-type G domain-containing protein)
